Organism: Mus musculus
Source: miEAA, miRTarBase mature

microRNAs (1):
- mmu-miR-7b-5p

microRNA set: Smpdl3a
